synovia
Homo sapiens, Harmonizome dataset TISSUES Text-mining Tissue Protein Expression Evidence Scores

A transparent viscid lubricating fluid secreted by a membrane of an articulation, bursa, or tendon sheath. (BRENDA Tissue and Enzyme Source Ontology, BTO_0001339)

Set type: tissue
Association: protein-tissue associations from automated text-mining of biomedical literature
Measurement: association by text-mining

Genes (383):
PHB2, PRG4, MMP3, ACAN, COMP, IL1B, BCKDHA, CRP, TNF, MMP13, MMP1, TIMP1, PLA2G1B, CD4, IL6, IL17A, PLA2G2A, MMP9, CD79A, IL1A, ADAMTS4, ALB, MMP2, FN1, IL1RN,
IL2, SERPINA2, CXCL8, HSPD1, MRAP, ACP3, CHI3L1, ADAMTS5, CD68, ADAMTS3, B2M, CCL2, S100A12, TGFB1, TIMP2, TNFRSF11B, TNFRSF1B, LTF, ELANE, PLA2G10, MIA, GUSB, OSM, CXCR3, CCR6,
CSF2, CHI3L2, IL18, CD69, TAC1, UGDH, IL2RA, CCL3, C5AR1, IL10, S100A8, S100A9, PLG, MPO, IL4, AMBP, PADI4, CCR5, CTSG, MMP8, ICAM1, ITIH4, PLAA, IGF1, SERPINA1,
LYZ, CFP, CXCL10, TLR2, SF3B3, GNG8, TLR4, CCL20, ZNF658B, ZNF658, FCGR1A, IL34, KNG1, CTSK, HP, GPI, FOXP3, ITGAM, HPR, PADI2, PRTN3, CTSB, C1S, SPP1, ALPG,
ALPL, ALPP, CXCL16, TNFSF11, CXCL12, CP, PLAU, PTGS2, SOD2, CD44, CD86, CCL13, STEAP4, TRBV5-4, IL22, CCL18, CD80, CD40, FGF2, CXCR1, SELE, RETN, VCAM1, CXCL5, BGLAP,
ADAMDEC1, LAIR1, HYAL2, PRELP, TRAC, IFNG, NAMPT, CXCR2, TF, IGFBP3, RAB6B, CCL5, SAA1, CTSS, MMP14, CXCL9, TNFAIP6, BMP7, IL15, LAIR2, FTH1, NELFCD, CXCR6, CCL4, SSC5D,
PLSCR2, FTL, CD27, SEBOX, LILRA5, IL16, UNC93A, TGFB3, CD19, ADAMTS12, NPS, PTGES, LEP, ITGAL, BPI, IL33, CD40LG, AGER, TNFRSF1A, GZMA, SELL, COL22A1, LTA, IL32, RNF2,
MXRA5, FSTL1, CTLA4, CCL22, SUN3, SAA4, SAA2, KLK1, IL7, LAP3, CCL21, CCR1, TGFB2, F12, CFI, TADA1, KLRB1, CXCL1, ACP1, HMGB1, PRF1, CTSD, C4A, SERPINF2, HAS2,
B3GAT1, CCRL2, LGALS8, CD55, AP3D1, MYDGF, CD1C, ITGA4, PPIA, CALCA, FASLG, HCST, HAS3, HAS1, CAPG, HAPLN1, CD5, DEK, TLR5, MIF, IGHV4-39, CD5L, CD38, TNC, STAT3,
IGLV7-43, PCLAF, MEFV, MATN1, VNN2, MMP7, ANXA5, KLKB1, GALNT15, CCL17, NCAM1, JUN, LILRA1, ERCC6, ANKH, TFRC, ADA, SPP2, CDA, GPC4, RARRES2, MMP12, CXCL13, IMPA1, TLR3,
NPY, PID1, CLEC4C, IFNA1, SERPINC1, CAT, TRAF6, C1R, TNFSF13B, IL23A, IGFBP2, THY1, ANPEP, HBA2, IL21, PTGS1, CXCL2, MATN3, VASN, TTK, ATP1A1-AS1, ADIPOR1, CR1, PPBP, CXCL11,
C3, C1QA, FGF1, ALOX5, CHID1, IBSP, MAP4K3, CORO1A, HSPA5, KIR3DL2, CD58, TIMP3, HEXD, PI16, NGF, TREM2, BMP2, CD83, IL6R, CD163, SOD3, TLR7, CSN1S1, TNFSF10, FPR2,
MCAM, COL2A1, PDCD5, OGA, CRTAC1, HBA1, KLRD1, AHSG, IL7R, LILRA3, LCA10, CCR7, AKT1, CCL23, CCR2, FGL2, RIN2, HDAC7, CCN2, CCR3, PGF, SELP, PIH2, KRT36, HYAL4,
STAT1, NDUFB8, XCR1, ADIPOR2, SPAM1, SULT2A1, PRAMEF20, PLAT, IGHV3-9, OAT, TNFRSF12A, SUMF2, GAPDH, TNFRSF18, ADAM22, BTK, PLA2G2D, CCL25, NXT1, LGALS1, TYMP, GPD1L, CALCR, CX3CR1, HYAL1,
ENO1, IL13, IDO1, CXCR5, GC, NFKBIA, PADI3, VWF, TLR9, C5, HLA-C, C4BPA, LGALS3, UBC, CAST, CARD17P, MIR146A, TNFSF18, GPX5, FMOD, SDC3, CST4, RPS27A, A2M, GPX4,
RASIP1, CCL4L2, CCL4L1, FCGR2A, S100A4, MNDA, F2RL1, SERPINB1
